# osteoclast development

Organism: Homo sapiens
Source: Gene Ontology annotations
Aspect: biological process
Evidence codes: IDA direct assay; IEA electronic annotation; ISS sequence or structural similarity

The process whose specific outcome is the progression of a osteoclast from its formation to the mature structure. Cell development does not include the steps involved in committing a cell to a specific fate. An osteoclast is a specialized phagocytic cell associated with the absorption and removal of the mineralized matrix of bone tissue.

Genes annotated directly (3):
- ANXA2 (annexin A2): involved in, IDA PMID:7961821
- ATP6AP1 (ATPase H+ transporting accessory protein 1): involved in, ISS; IEA
- FOXP1 (forkhead box P1): involved in, IDA PMID:18799727

Further genes annotated to more specific terms (1):
- P2RX5 (purinergic receptor P2X 5)

Identifier: GO:0036035
Synonyms: osteoclast cell development
Parent terms: is a myeloid cell development; is a bone cell development; part of osteoclast differentiation
Child terms with annotated genes: osteoclast maturation (1)
